Organism: Caenorhabditis elegans
Source: Gene Ontology annotations
Aspect: molecular function
Evidence codes: IEA electronic annotation

Genes annotated directly (2):
- dhcr-24: enables, IEA
- Y7A5A.1: enables, IEA

GO term: Delta24-sterol reductase activity
Catalysis of the reaction: NADP+ + 5-alpha-cholest-7-en-3-beta-ol = NADPH + H+ + 5-alpha-cholesta-7,24-dien-3-beta-ol.
Identifier: GO:0050614
Synonyms: D24-sterol reductase activity
Parent terms: is a oxidoreductase activity, acting on the CH-CH group of donors, NAD or NADP as acceptor
